# Protein Synthesis: Tryptophan

Organism: Rattus norvegicus
Source: PathWhiz, Enrichment Map gene sets
Note: members projected from human orthologs

Genes (61):
- Rpl3 (ribosomal protein L3)
- Rpl11 (ribosomal protein L11)
- Rplp2 (ribosomal protein lateral stalk subunit P2)
- Rpl18a (ribosomal protein L18A)
- Rpl15 (ribosomal protein L15)
- Rps19 (ribosomal protein S19)
- Rpl31 (ribosomal protein L31)
- Rps11 (ribosomal protein S11)
- Rpl39 (ribosomal protein L39)
- Rps14 (ribosomal protein S14)
- Rpl13 (ribosomal protein L13)
- Rpl35a (ribosomal protein L35A)
- Rps18l1 (ribosomal protein S18-like 1)
- Rpl4 (ribosomal protein L4)
- Rpl7 (ribosomal protein L7)
- Rpl37 (ribosomal protein L37)
- Rps7 (ribosomal protein S7)
- Rpl18 (ribosomal protein L18)
- Rpl24 (ribosomal protein L24)
- Rps27 (ribosomal protein S27)
- Rps26 (ribosomal protein S26)
- Rpl35 (ribosomal protein L35)
- Uba52 (ubiquitin A-52 residue ribosomal protein fusion product 1)
- Rps3 (ribosomal protein S3)
- Rps12 (ribosomal protein S12)
- Rps6 (ribosomal protein S6)
- Rps20l2 (ribosomal protein S20 like 2)
- Rpl22 (ribosomal protein L22)
- Rpl27 (ribosomal protein L27)
- Rpl28 (ribosomal protein L28)
- Rpl27a (ribosomal protein L27A)
- Rpl23a (ribosomal protein L23A)
- Rps2 (ribosomal protein S2)
- Rps17l2 (ribosomal protein S17 like 2)
- Rpsa (ribosomal protein SA)
- Rpl17 (ribosomal protein L17)
- Rpl26 (ribosomal protein L26)
- Rps5 (ribosomal protein S5)
- Rpl13a (ribosomal protein L13A)
- Rpl14 (ribosomal protein L14)
- Rps29 (ribosomal protein S29)
- Rps8 (ribosomal protein S8)
- Rpl23 (ribosomal protein L23)
- Rplp0 (ribosomal protein lateral stalk subunit P0)
- Rps3a (ribosomal protein S3a)
- Rps15a (ribosomal protein S15a)
- Rpl32 (ribosomal protein L32)
- Rpl30 (ribosomal protein L30)
- Rps16l1 (ribosomal protein S16 like 1)
- LOC100360522 (ribosomal protein P1-like)
- Rps21 (ribosomal protein S21)
- Fau (FAU ubiquitin like and ribosomal protein S30 fusion)
- Rpl10 (ribosomal protein L10)
- Wars1 (tryptophanyl-tRNA synthetase 1)
- Rps23 (ribosomal protein S23)
- Rpl19 (ribosomal protein L19)
- Rpl8l1 (ribosomal protein L8 like 1)
- Rpl34 (ribosomal protein L34)
- Rps10 (ribosomal protein S10)
- Rack1 (receptor for activated C kinase 1)
- Rps25 (ribosomal protein s25)

Identifier: PW120526
